Gene set: 15297395-SuppTable1
Species: Homo sapiens
Database: Harmonizome dataset GeneSigDB Published Gene Signatures
Study: PMID:15297395
Link: http://genesigdb.org/genesigdb/signaturedetail.jsp?signatureId=15297395-SuppTable1
Set type: PubMedID
Association: gene-PubMedID associations by PubMedID of publication reporting gene signature
Measurement: association by data aggregation

Genes (465):
ABCC3, ABCC6, ABCG2, ABO, ABT1, ACACB, ACP3, ACTG1, ACYP1, ADAM11, ALCAM, ALDH1A1, ALDOA, ALOX15, AMPD2, ANP32A, AP1S2, ARHGDIA, ARHGEF33, ARL3, ARL4D, ARLN, ARNT2, ARRDC4, ASL,
ASS1, ATIC, ATP5MC1, ATXN1, AXIN2, BAZ2B, BCL3, BCL6, BCO2, BET1L, BMP1, BRAP, BRD2, BRD8, BSCL2, BTG1, C1QL1, C2CD2L, C3, C3AR1, C5AR1, CACFD1, CALR, CAPN3, CAPZA2,
CASP10, CAST, CCN2, CCNB1, CCNL2, CD180, CD59, CD9, CD99, CDK10, CEACAM6, CEP104, CEP170B, CES1, CES2, CETN2, CFAP410, CFB, CGB8, CHEK1, CIB1, CLBA1, CLDN1, CLDN10, CLDN7,
CLMN, CLTC, CNN1, COBL, COG8, COL1A2, COL5A1, COL8A1, CP, CRIP2, CX3CL1, CYP20A1, CYP24A1, CYP2J2, CYP4F12, DAB2, DDO, DEFB1, DGAT2, DIO2, DLGAP5, DMTF1, DNAJC1, DNAJC10, DNAL4,
DNALI1, DOCK9, DPYD, DRC4, DSTN, DVL3, EBNA1BP2, EDF1, EEF1A1, EEF1D, EIF4G1, EIF4G2, EIF5B, ELAPOR1, ELF3, EML1, ENO2, ENPP3, ENTPD1, EP400, EPHA2, EPHB3, EPS8, ERBB3, EREG,
ERGIC1, ERO1B, ETV1, EXT1, EZH1, F2RL1, FAM177A1, FAM219B, FARP1, FAU, FBXO7, FCGRT, FDPS, FHL1, FKBP1B, FLRT3, FMO2, FN1, FNDC4, FOXJ1, GABRP, GADD45G, GALC, GALE, GALNS,
GALNT18, GALNT3, GAPDH, GARS1, GHR, GJB5, GLIS2, GNPAT, GNRH1, GOLM2, GPC4, GPD1L, GPR143, GPX2, GSTA3, GYPB, H3-5, HAX1, HBG1, HBG2, HDC, HMGN4, HNRNPA3, HOXB5, HPS1,
HPS3, HRH1, HS3ST1, HSPA1L, HUS1, IDH3G, IDS, IK, IL11, IL13RA1, IL1RN, ILF3, INHBB, INPP4B, INSR, IQGAP1, ITGB4, ITPRIPL2, KCNJ2, KDR, KIAA1958, KIF13B, KIF14, KISS1, KLC1,
KLC4, KLF2, KLF4, KLHL21, KLK10, KLK11, KLK6, KLK9, KRCC1, KRT1, KRT4, LAPTM4A, LBR, LCP2, LGALS8, LGR6, LILRB5, LMO2, LMO7, LRRC23, LRRC34, LTF, M6PR, MAD2L1, MAFG,
MAGED2, MANBA, MAOA, MASP2, MAT2B, MBTPS1, MCC, MCM3AP, MCTS1, MDM2, ME2, MED14, METAP2, MGP, MITF, MKRN1, MOCOS, MORF4L2, MPI, MPZL1, MRGBP, MRPL45, MS4A6A, MS4A7, MSL1,
MTDH, MTFP1, MTOR, MTRR, MUC1, MUC5B, MVD, MYH11, MYL5, MYO1D, NCK2, NDUFA12, NDUFA5, NEBL, NEIL2, NEK9, NFE2L1, NISCH, NME5, NNMT, NOL7, NOLC1, NPHP4, NR3C2, NR4A3,
NSMCE4A, NUCB2, NUF2, NXF1, OCLN, OFD1, OGFOD2, OGT, OSBPL5, OSBPL6, OXTR, P2RY8, PABIR2, PABPC1, PAFAH2, PALMD, PARP1, PCNX4, PDE8B, PDK2, PDK3, PDK4, PERP, PEX10, PEX5,
PFN2, PGAM1, PGM2L1, PHF2, PHLPP1, PHYH, PIBF1, PIGR, PKD1, PKM, PLCH2, PMF1, PNLIPRP1, PNMA1, POC1B, POLR2D, PPP1R2, PPP1R7, PRDX1, PRKAR2B, PRKCZ, PRMT1, PSAP, PSCA, PSMA5,
PSMB2, PSMD7, PTK6, PTPRU, PTPRZ1, PYGO1, PYROXD2, RAB22A, RAB28, RAB29, RAB4B, RALA, RALB, RAMP2, RANBP1, RAP1B, RARRES1, RBM15, RBM18, RBM26, RBM5, RBM6, RBMX2, RBPMS, RDH10,
RIC1, RIC8B, RIPK1, RMI2, RPGR, RPL14, RPL38, RPL7A, RPS15A, RPS19, RPS2, RPS6, RPS8, RRAD, RTF2, S100A11, SAA2, SCD, SCNN1A, SDC2, SELENOP, SEPTIN10, SERPINB2, SERPINB3, SERPINB6,
SERPINE1, SET, SETBP1, SFTPC, SH3BGRL3, SIAH2, SLC10A3, SLC16A3, SLC1A1, SLC22A4, SLC23A1, SLC26A4, SLC39A7, SLC3A2, SLC50A1, SLC6A3, SLK, SMARCD3, SPACA9, SPAG6, SPAG8, SPARC, SPG7, SPIB, SPRR1A,
SPRR3, SQSTM1, SSBP4, STAR, STMN1, STOM, STRA13, STRA6, STX6, SYN1, TACO1, TACSTD2, TAF1C, TBC1D4, TERF2IP, TET1, TGFA, TGFBR3, TGM1, TLE2, TMEM164, TMEM185A, TMEM94, TMEM97, TMPO,
TMPRSS2, TMSB10, TMSB4X, TOM1, TP53BP1, TPM4, TRIM2, TRIP4, TRNP1, TSG101, TSPAN2, TUBB, TUBB4A, TUBB4B, TXNDC12, U2AF2, UBB, UBE2C, UBQLN2, UBXN10, UGT1A1, UPRT, VPS39, VSNL1, WDFY2,
WDR86, YIF1A, YIPF3, YY1AP1, ZBTB14, ZC3H11A, ZFHX3, ZFP91, ZNF135, ZNF148, ZNF204P, ZNF281, ZNF3, ZNF641, ZNF76
